# cytoplasmic microtubule organization (GO:0031122)

Organism: Caenorhabditis elegans
Source: WormEnrichr library Coexpression Predicted GO Biological Process 2018
Set type: genes predicted for the term from their co-expression with genes already linked to it

Genes (200):
afd-1, alg-2, ama-1, ani-1, apc-1, apc-17, apr-1, arid-1, aspm-1, atg-9, atm-1, bmk-1, cam-1, cand-1, capg-1, cbp-1, ccar-1, ccr-4, cdc-25.2, cdh-3, cdh-4, ceh-44, chd-3, clec-78, cmtr-1,
cnt-2, coh-1, cpsf-1, cpt-1, crb-1, csk-1, cyk-4, daf-2, dcap-2, depd-5, dhhc-8, dlg-1, dpy-22, dpy-28, ebax-1, eel-1, efn-4, egl-27, elks-1, emb-5, ergo-1, evl-14, fzr-1, gap-3, gck-4,
gcn-2, gei-4, gex-2, gex-3, gld-4, hcp-1, hcp-6, hecd-1, him-1, hmp-1, hmp-2, hmr-1, hpo-11, icp-1, ints-1, isw-1, jac-1, jmjd-2, kin-4, lam-1, lam-2, lat-1, lem-2, let-363, let-418,
let-502, let-526, let-711, let-765, lex-1, lin-13, lin-36, lin-38, lin-5, lpd-3, lrp-2, M04F3.5, mab-20, magi-1, math-33, mcd-1, mcm-7, mel-11, mel-28, mep-1, mrck-1, mtm-3, mys-2, nhl-2, nmy-2,
nono-1, npp-10, npp-14, npp-21, npp-3, npp-6, npp-7, npp-8, nurf-1, par-3, par-4, pat-3, pbrm-1, pcf-11, pfs-2, phf-10, phkb-1, pigw-1, plx-1, pole-1, pop-1, pqe-1, pqn-80, prp-8, ptp-3,
R09E10.5, rbr-2, rga-4, rgr-1, rha-1, rin-1, sam-10, sax-2, sax-3, sax-7, scc-1, scc-2, scc-3, sdc-1, sdc-3, sel-2, set-16, set-2, set-26, set-9, sfa-1, sftb-1, sin-3, sma-1, smc-4,
smgl-2, smk-1, snf-6, snrp-200, soap-1, spat-3, spc-1, spdl-1, spr-4, spr-5, spt-5, src-1, srgp-1, ssl-1, sup-26, sur-2, swsn-1, taf-1, taf-2, taf-6.2, tam-1, ten-1, tftc-1, thoc-1, tim-1,
tlk-1, tln-1, tol-1, top-2, tra-2, trr-1, uba-2, ubq-1, ubr-5, ulp-2, unc-33, unc-34, unc-40, unc-44, unc-70, unc-71, vab-1, vps-15, vps-50, wnk-1, wve-1, xpo-1, xrn-1, zoo-1, zyg-9
